Set: GABA-ergic synapse
Species: Homo sapiens
Database: Harmonizome dataset GO Cellular Component Annotations 2023
Link: http://amigo.geneontology.org/amigo/term/GO:0098982
Set type: cellular component
Association: gene-cellular component associations from curated gene annotations
Measurement: association by literature curation

Genes (20):
PCLO, SLITRK1, LRFN5, MDGA1, ATP2B2, SLITRK2, LRRTM2, NLGN4X, CBLN4, BSN, ARHGEF9, ATP2B3, NLGN2, LRRTM1, NLGN1, DISC1, PTPRO, NLGN3, NLGN4Y, SLITRK3
